Echovirus E13 VP2
Homo sapiens, Enrichr library Virus-Host PPI P-HIPSTer 2020

Set type: human proteins that interact, or are predicted to interact, with a virus or viral protein
Resource: http://phipster.org/

Genes (55):
SEZ6, APP, SRC, SELE, C1R, SRPX, FN1, CFB, CSNK2A1, SVEP1, SELL, YWHAB, CD8A, YWHAE, CD46, TAPBP, YWHAZ, SELP, CFHR4, CSMD2, APOH, NOTCH1, ICAM5, C2, YWHAQ,
CFHR5, PAPPA2, SIRT1, GRB2, SUSD4, SEZ6L2, CD55, NPM1, CSMD3, C4BPA, B2M, CFH, MDM2, YWHAG, VCAM1, STAT1, C1S, STAT3, ELAVL1, MASP2, TPO, SFN, VHL, CR2, F13B,
FBLN7, CSMD1, SEZ6L, ICAM1, YWHAH
